Organism: Mus musculus
Source: miEAA, miRWalk GO mature

microRNAs (8):
mmu-let-7b-5p, mmu-miR-124-3p, mmu-miR-136-5p, mmu-miR-149-5p, mmu-miR-150-5p, mmu-miR-31-5p, mmu-miR-324-3p, mmu-miR-541-5p

microRNA set: GO0050921 positive regulation of chemotaxis
